# PMC8481886-Table 1.xlsx-A subsets-iMSC Fetal MSC UC MSC Adipose Tissue MSC MSC

Organism: Homo sapiens
Source: Enrichr library Rummagene transcription factors
Set type: gene sets mined from supplementary tables of open-access papers
Resource: https://rummagene.com/

Genes (154):
EDNRA DTL ARMC5 VAC14 FBRS ERGIC2 TRAPPC9 HECW2 HAND2 ADGRG6 HOXB6 CHST10 PDGFA IRF2BP1 ABCA2 ULBP2 ULBP3 EHMT2 TFPI2 KLC2 TNFRSF10C METRN RNF215 MMP1 WASHC2C
ULBP1 CD164 IGF1R NXT2 BRF1 HYAL3 MTF2 CPE POLD1 RDH13 CD109 ARMC9 LSM6 ORAI1 DSEL ASB13 EFNB1 CEP290 FKBP8 CGNL1 MMP23B WASHC2A SYN1 SEMA4B NR3C2
ZFYVE27 VPS26A AP5Z1 CKAP2L ABCD1 CD55 PTPN23 CYP51A1 ARHGDIB CCNT1 FANCD2 ECE1 RNPEPL1 TNFRSF10D DNAAF2 F2RL2 RRM2 ABCF3 PRMT7 PITPNC1 CRTC2 PIMREG ANXA10 SLC9A4 IL1R1
MVK CNOT3 UBR1 DSG2 SLC38A12 ESCO1 CAPZA1 NCAPD3 TNFRSF10A COA6 MBP ENTPD5 GDPD1 ZDHHC14 S1PR3 ETS2 ALB ROBO1 APOM RRP9 AURKB PYCR3 GMNN TADA2A COQ8B
GLB1L HMGB1 KIRREL1 PLCB1 ZNF688 KIF26B PTHLH TENT5B ARHGEF11 MYBBP1A RUFY2 ZC3H12A MPV17L2 DPP4 MIIP TAF1L SACK1D ANKRD52 INCENP PBX1 PCDH9 PABPC4L ATOH8 EDN1 PDLIM4
TNFRSF10B PTMA GLYCTK IKZF4 PERP CDC42SE1 PYGO2 METTL16 SLF1 NOX4 ADAM23 B4GALNT4 TYRO3 SSTR1 TAF1 PODXL BDKRB1 PDZRN3 SLX4IP F2RL1 GTSE1 TACC3 PRR11 KIF15 MALL
MAMDC2 CDCA3 DHTKD1 PPARG

Study: PMC8481886
